Organism: Homo sapiens
Source: Enrichr library PFOCR Pathways 2023
Set type: genes read from a pathway figure of a published paper
Resource: https://pfocr.wikipathways.org/

Genes (20):
TAB1, TLR1, ELK1, TLR4, MYD88, TLR5, REL, RELA, NFKB2, TIRAP, TLR6, TLR9, RELB, NFKB1, TLR10, TLR2, CD14, TRAF6, TAB2, TOLLIP

Set: PMC3618688 F4
Study: PMC3618688
